# Thrombocytosis

Organism: Homo sapiens
Source: miEAA, miRWalk Diseases mature

microRNAs (9):
- hsa-let-7d-5p
- hsa-miR-708-3p
- hsa-let-7f-5p
- hsa-miR-151a-5p
- hsa-let-7c-5p
- hsa-miR-28-5p
- hsa-let-7a-5p
- hsa-let-7e-5p
- hsa-miR-98-5p
